# bis(5'-nucleosyl)-tetraphosphatase activity

Organism: Canis lupus familiaris
Source: Gene Ontology annotations
Aspect: molecular function
Evidence codes: IEA electronic annotation

Catalysis of the hydrolysis of P(1),P(4)-bis(5'-nucleosyl)tetraphosphate into two nucleotides.

Genes annotated directly (1):
- NUDT2 (nudix hydrolase 2): enables, IEA

Further genes annotated to more specific terms (1):
- GARS1 (glycyl-tRNA synthetase 1)

Identifier: GO:0008796
Parent terms: is a pyrophosphatase activity
Child terms with annotated genes: bis(5'-nucleosyl)-tetraphosphatase (asymmetrical) activity (2)
